# ciliary tip

Organism: Xenopus laevis
Source: Gene Ontology annotations
Aspect: cellular component
Evidence codes: IEA electronic annotation; ISS sequence or structural similarity

Part of the cilium where the axoneme ends. The ciliary tip has been implicated in ciliary assembly and disassembly, as well as signal transduction.

Genes annotated directly (3):
- spef1.S (sperm flagellar 1 S homeolog): located in, ISS
- armc9.L (armadillo repeat containing 9 L homeolog): located in, ISS
- ift88.S (intraflagellar transport 88 S homeolog): located in, IEA

Identifier: GO:0097542
Synonyms: cilial tip; cilium tip; flagellar tip; flagellum tip
Parent terms: is a cellular anatomical structure; part of cilium
